# rDNA binding (GO:0000182)

Organism: Saccharomyces cerevisiae
Source: YeastEnrichr library GO Molecular Function 2018
Set type: genes annotated to a Gene Ontology molecular function

Genes (11):
ISW1, POL5, TOF2, NET1, RRN3, RRN5, SPT4, SNF2, FOB1, CHD1, SNF6
